Organism: Homo sapiens
Source: GenCC gene-disease validity submissions

Genes (1):
- SETBP1 (SET binding protein 1): definitive (autosomal dominant, ClinGen) PMID:20436468 PMID:22473152; strong (autosomal dominant, Labcorp Genetics (formerly Invitae)) PMID:20436468 PMID:21371013; strong (autosomal dominant, Laboratory for Molecular Medicine); supportive (autosomal dominant, Orphanet) PMID:20436468 PMID:21371013; 2 more

Disease: Schinzel-Giedion midface retraction syndrome
Identifier: MONDO:0010010
